Organism: Homo sapiens
Source: Enrichr library PFOCR Pathways 2023
Set type: genes read from a pathway figure of a published paper
Resource: https://pfocr.wikipathways.org/

Genes (10):
- AMH (anti-Mullerian hormone)
- CYP19A1 (cytochrome P450 family 19 subfamily A member 1)
- DMRT1 (doublesex and mab-3 related transcription factor 1)
- FGF9 (fibroblast growth factor 9)
- FOXL2 (forkhead box L2)
- PGD (phosphogluconate dehydrogenase)
- SOX9 (SRY-box transcription factor 9)
- SRY (sex determining region Y)
- WNT4 (Wnt family member 4)
- WT1 (WT1 transcription factor)

Set: PMC3867867 F3
Study: PMC3867867
